NIPBL (NIPBL cohesin loading factor) (part 4 of 4)
Homo sapiens, TFLink, small- and large-scale evidence

Targets, continued:
MTMR14, ZNF764, FUT6, ORAI3, MFNG, CD320, YAF2, UBE2D3, SORBS1, COL16A1, INSR, GALK2, NIPAL4, CDC37, GMIP, ARL6, ZNF264, CNNM3, OPN4, ITGA4, ARHGEF37, ZHX1, SGSH, SKAP2, BBLN,
TRAPPC2B, UBE2D1, CDC25B, SPOCD1, CREBZF, FGD4, EFNA3, TMEM210, ZC4H2, JPT2, TRAF1, MAN2C1, HTT, SASH3, ATR, TRMO, MUC20, ADRA2B, RPL9, USP27X, PRSS27, THOC3, VRK1, ZNF708, RTL9,
NEK2, CALHM5, STK24, PDE6G, BDH2, ZNF449, CCR1, MXD1, TUBA8, FMO5, BCAR1, HOOK1, TECPR1, DCP1A, SLC26A6, GABPB2, CRIM1, ATP6V1D, TFAP4, RRM2, WDR53, PXN, ZNF385A, CEP95, DPYD,
ATP1B3, MRPL41, OAZ2, C19orf38, ABCD3, PDCD5, QSER1, RFC5, MAP4K2, DDX19B, LMO3, ZNF85, EML2, NASP, SMC3, CCDC163, GRAMD4, ALG8, RABGEF1, TMCC1, HTR5A, PIK3R5, ATP7A, ZNF710, TACR2,
PRR15, RPUSD3, POC1B, RHOD, CHST11, MIDN, CBL, ENOPH1, DDX27, CD44, GPN2, MMACHC, COQ2, SZRD1, ZNF516, DHRS13, HMG20B, DHFR2, SUDS3, ROR1, INTS9, LZTS2, TRGV1, TMEM140, KDELR1,
ZPBP, SLC35F6, DMTN, ZNF791, TOPBP1, ATG4C, BTF3, DNAAF3, SPRYD7, SPAG6, FAM114A2, MAOA, ACADM, KIF17, RAB40A, PIGA, RHNO1, KIAA0753, STXBP5, DDX55, HSD17B10, C1orf105, CNBD2, SAMD4A, ANKRD13C-DT,
ZYX, TTLL12, MGAT2, NUP42, KLHL35, MLH3, USH2A, HIVEP2, TXNDC12, CDC50A, RPS6KC1, SLC4A7, EFS, ACKR4, C18orf54, RPS23, GAA, PASD1, ZNF277, MLXIP, RALGAPB, HEPH, CD8A, ZNF639, NR2C2AP,
LRRC42, NOL12, TGIF2, APOL6, TMEM53, PLCXD2, COQ8A, KIFC1, SYNJ2BP, SPATA6L, MGAT5B, TMEM126A, C9, ZNF619, CLIP1, ALDH5A1, SYF2, ZNF551, DNAJB4, PACSIN2, MPDU1, MGST2, DNAAF8, ZNF215, GSK3A,
ZNF17, LRRC3, FAM149A, IL23R, GHITM, COPZ1, PDZD7, PPP1R37, ARHGEF40, TRAV39, TREH, NIT2, ZBTB2, ALG5, LILRB4, FUOM, FAM221A, DNAH12, DHDDS, TRIB2, PTPRJ, EBP, TRIM41, TMPRSS13, AKT2,
SNAI1, KDELR2, RBM4B, LZTS1, FSIP2, IL13RA1, ZNF518B, MLLT10, SSB, INPP5A, MAIP1, CCDC69, MAP3K3, PLAA, DBF4, NUTM1, HMGN3, RSBN1L, ABCD1, TMEM63C, DCAF4L2, HSBP1L1, C22orf23, MDS2, TYW1,
GATAD2B, RNF139, TMEM176B, PRELID2, ZNG1E, RNASEH1, TRIP11, ARL14EPL, NHLRC2, DCAF13, PGK1, MCOLN2, HERC5, UQCR10, UBE2Q1, MRC2, SLC17A5, CHD9, BCL11A, TM4SF5, SEMA5B, CSTF2T, EIF2AK1, ZNF780B, TNIK,
PRDX2, ZNF138, KLK13, RPL36A, LMBRD2, QTMAN, HCFC1R1, MPP3, PRRT1, ARL4C, NAT1, R3HDM1, SACK1D, SIN3A, CPAP, CCNB1IP1, ZNF451, TMEM121, TFCP2, EIF3H, MYO1G, SMIM29, ATP6AP2, PCK2, STK36,
LAPTM4A, MLH1, YPEL1, WASL, EIF3A, PARS2, NPDC1, SH3BGRL2, HOXB3, LYL1, GOLGA7B, TSLIG3A, AFMID, HDHD2, NPTN, PCNX3, TEFM, BIVM, GPR162, FOXJ2, THRA, SLC35A5, ZBTB46, RNF216, DMAC2L,
N4BP3, SEMA3A, SLC35A2, PELI2, ADAM9, RRP1B, RNF5, KBTBD3, COL4A6, MDH2, MPIG6B, FXYD6, MECOM, CEP170B, PPP1R18, SERPINE1, POLR2M, UNC119B, PUS1, NFE2, EIF2B5, RHBDF2, IL17RD, TICAM2, PLBD1,
PRPF8, UBR2, RARG, ERLIN2, HSPA2, CS, CROT, IRF5, SNRNP25, MPZL2, TMTC1, MED7, CLUL1, ASTE1, ZKSCAN1, RAMAC, YLPM1, APOLD1, DIABLO, UBALD1, LIF, PYHIN1, EBF2, ZCCHC7, GLE1,
HINFP, ZC3H12A, ATP12A, NUP43, PDHA2, CCDC62, FRMD4A, YIF1B, ASAP3, PHOSPHO2, LXN, DNAJB11, DAZAP2, UQCRB, ATXN3, CDKN1C, SLC3A2, POLR3A, MATCAP1, AASDH, WTIP, CTBS, NUB1, NKIRAS2, TUT7,
CENPM, NDUFAF2, SCN2B, POLDIP2, LRRC75B, TOP2B, RASA1, THOC5, YPEL2, GFY, MAP2, PITX1, GALNT16, MADCAM1, IGHV1-46, KCTD6, NUDT15, BEGAIN, PSMD2, SNRPC, PIP5K1B, POLR3G, SLC25A36, KRTCAP2, ADAMTS13,
MS4A6A, COXFA4L3, TBC1D15, APOA4, VPS26A, GEN1, MMADHC, SNAPC5, TAF10, CCDC71L, RBL1, MTHFS, ACY1, TBX6, H4C1, ATP8B4, TUBGCP4, NEK9, AKNAD1, RACK1, MAP1S, ZNF800, MKS1, SENP3, GMPS,
KDM1B, TBC1D13, AMOTL2, JUNB, AQR, NXT1, ZKSCAN8, CEP97, MORN1, ICMT, RUFY3, SLC12A9, LOXL4, C3orf18, ETV3, NSFL1C, SNIP1, RAB40C, PSORS1C1, SUPT7L, AFG2B, FNBP1, DSTYK, IRAK2, USP38,
CDK12, GPR21, DNTTIP2, VPS9D1, GAS7, FYTTD1, ADRA2A, PDCD1, UMPS, TMEM70, RSRP1, NUP62CL, ACTR8, ZNF789, NOP2, PRRX2, XPR1, STK3, BRINP3, DDX3X, ATP2A1, KPTN, SLC14A1, CFAP263, TAGLN2,
GTPBP3, EIF4ENIF1, CD70, IFITM3, HSDL2, ALMS1, DEFB104A, SLMAP, CERS6, ANKRD13D, ARID3A, ZCWPW2, DPH1, LMBRD1, DOK2, LTAP1, OAF, EFR3A, NUDT14, GPR180, TRIM71, ASB9, PATZ1, ISG20, DCTN3,
NOC4L, SLC35B4, TECR, USP31, C1orf174, ADAM19, GASK1A, ZRANB3, ANKRD37, CISH, PKIG, IL11RA, YEATS2, PLEKHJ1, KCNK1, LGR5, OSBP2, NOXO1, IL6ST, HTR3A, CATSPERE, NOL9, POLE3, PEX39, SLC39A4,
ALG14, RAPGEF2, PTCD2, TXNIP, GAS2, TNFRSF1A, SACK1B, LANCL1, EFTUD2, BLTP2, POLR3C, BCAS4, GSR, ANKRD40, MRPS22, RTRAF, TBC1D2B, SPINK2, INPP5F, TOX4, SYDE2, EPC2, ASF1B, SPAG5, WFDC3,
TCAF2C, RYK, SNRPF, TNNT2, ZC3H3, VPS18, IGF2R, MBD4, IFNLR1, MRPL12, CSTF3, GLYATL2, IFT140, MCC, PSMG3, MR1, EEIG1, SSTR5, OPLAH, RNF187, POTEF, RNF32, MBD3, FAM222A, CDKN2C,
CACNA2D2, CANX, SPATC1, CCDC13, UMAD1, SHQ1, MSLNL, MZT2A, SFT2D1, MLXIPL, TLE4, TOR1B, FANK1, PHTF1, DPEP2, ZDHHC3, ZKSCAN3, MEX3D, PLTP, TULP2, ANKIB1, DLG1, MAP4K3, ATG12, ASB7,
NEMF, ZSCAN25, SEC22B, ASF1A, FER, MAPK6, ERCC6L, HDAC5, WDR48, UBE2N, MAP1B, PSMC3, ZBTB16, EIF2AK4, BACE1, CD68, MROH1, DGCR2, SEM1, NUDT6, SNAP25, TCTA, RPA3, HOXC5, BHLHA15,
PTPN18, NUF2, STOML2, UTP15, NUP155, PARP1, CHEK2, TUBB3, NDNF, PKHD1L1, SPI1, FADS2, STRADA, PEX12, ADA, INO80, GSTO1, VWA5B2, PLCB2, CD226, ZNF57, EIF1, RANBP10, PPFIA2, ECHDC2,
ATF7IP2, NEMP1, ZMYND8, SEMA4G, SNRNP35, SLC43A2, H1-4, UQCC3, CSPG4, LACTB2, RHBDD2, TMEM185A, CHRNE, KCNIP3, LIPH, HIRIP3, SOX8, ZBTB12, WDR27, GMNC, CCDC90B, RILPL2, SLC25A42, DPAGT1, ZAR1L,
TLE1, JAG1, TAF1B, GARIN5A, RAB37, H3C1, ECE1, LCK, PIGM, PCBP3, ARHGAP23, APC2, DHRS12, CKB, ANKRD7, ATL3, PHF13, PEX5L, IDH3A, APEX2, ARMC1, PGAP3, DENND6B, PFN4, BASP1,
PSEN1, RBM14, GCDH, CFAP251, SAP30L, ATOX1, PELP1, TP53BP2, MSRA, NSL1, GOLGB1, SPRY1, ZFYVE28, GRINA, NPR1, PHB1, KLHL22, ANP32A, PHPT1, SAMD11, KLHL36, JADE1, ZNF474, FBXO16, ATRNL1,
ZNG1A, IRAK4, MRRF, USP2, RRP9, SMAGP, KLC1, TMLHE, GATD3B, PIP4K2B, ATIC, TMEM230, ITGB8, GID4, RNF41, CCDC167, C2CD2L, TTYH2, CEP70, TTLL1, TXNRD3, SALL2, DCAF6, PRKCI, ZNF513,
CRIP1, SLC25A12, RPS6KB1, PDLIM5, EXOSC6, GNPNAT1, SLC30A1, CNOT7, ARL5B, GABRA2, OSGIN2, SMYD3, PTBP3, IQCN, TESPA1, LGALS4, PRICKLE4, MRM3, SLC9A2, RRP7A, ARL8A, ACD, NUP153, PABPC4, FRAT1,
ANP32E, KDM4A, RNF181, UCK2, ITGB3, GPHRA, SEL1L3, IGLV5-48, SEC61B, NFATC2IP, ZNF273, GDPD5, TEDC2, STX17, MYADM, HRH1, DOHH, TJP2, CLTB, ZFP41, ABRACL, MCL1, KCTD18, CCPG1, MTMR9,
USP43, CYP27B1, NDUFA10, NSUN6, BBS10, MRFAP1L1, ZNF248, SSNA1, IQCE, TSKU, DNAAF19, CENPH, COPE, TUBA1B, PLA2G4C, MOB1A, ARRDC4, SERINC1, NEDD9, CCDC88C, TRAF5, EMC7, THSD4, ZBED4, NIBAN3,
RUBCN, XRCC6, CAMTA2, RHBDF1, REV1, NCALD, IDH3B, UBAP1, RBBP6, PSMD1, ABCB6, XTBD1, DISP2, CNPY3, ACTR6, SEMA4A, CREG2, ARHGAP10, SZT2, VPREB3, DYSF, SMARCE1, GTF2H4, TESK2, ZNRF3,
BCAT2, HINT2, DHTKD1, IQGAP1, BRSK1, LOC441493, LDLR, PRKAB1, CUL5, PLEKHG1, CUTC, DEF8, ZNF709, CSKMT, NEK8, TUBA4A, POP1, ALG1, CWF19L1, PAQR3, PEX7, ZNF81, ELOC, DEMA1, PBX4,
NR4A1, ATPAF2, PLEKHA7, SC5D, SPIN4, ARSJ, INTS11, HECA, FZD6, AHCY, MRPL2, MAPT, KBTBD4, GALK1, ALDOC, CNOT4, GJA3, TIMM8B, DDX20, AMPD3, AGO3, LMBR1, ZNF765, CDCA7L, CASP2,
GREB1L, HGFAC, TMEM186, TRBV29-1, EIF3E, UMODL1, FOXH1, VPS35, TOP6BL, WDR45B, PLOD3, TRAV26-1, COXFA4, SMC1B, MTBP, DCAF12, PLPBP, SLCO1B7, SRRM2, BCO2, RTBDN, DDX25, BLOC1S5-TXNDC5, PRSS23, CCDC59,
TBC1D23, ORAI1, IL4R, ELL2, SPAG16, PTCH1, CBX2, ZNF707, JAZF1, ABCG2, GOLGA1, COMMD3, MGAT4B, RBM17, TMEM145, ARNT, AQP7, CCT3, IGLV3-25, VSIR, LMO2, DDOST, SRA1, CRTC1, NELFA,
IL27RA, CINP, PBK, ASDURF, GFM2, MAPK7, PHF8, CCDC9B, ARHGEF39, POFUT2, GLRA3, SPATA13, KCTD10, NRM, SLC66A2, M1AP, CYP51A1, STK10, CLEC17A, MRPL19, CNOT10, TAP2, ZBED8, AGPS, TMEM18,
CNTROB, CAMK2D, YAP1, ADAM28, PCMTD2, ZUP1, ZFP37, SLC7A5, BTBD9, BTG3, FGF21, FCRL5, TRIM59, TSHR, C20orf96, CTSC, PHACTR1, TAGAP, ADAD2, LPIN3, DDAH2, SLAIN1, RAB6C, EMX1, MTDH,
TMTC2, AGR2, PYURF, HNRNPH1, TRMT1, ACOT8, OLFML2B, EIF4G2, DORIP1, PCDHGB7, RHOB, PEX26, WDR54, CC2D2A, LRCH1, PSMB7, SBK1, TSPYL2, CLCF1, DFFA, PYCR1, SCYL3, ANKS1A, LAMP1, BICD2,
RNF166, RWDD2B, ESD, IFT122, HPF1, JUN, DUSP28, TMA7, NXT2, RAPGEF5, MSL1, TRIR, DDX50, CRYZ, PPIL2, AARS2, GPS2, RNF146, KAZALD1, CLTA, MAD2L1BP, RPS6KA5, ADA2, UVSSA, IRX5,
MAD2L1, USP6NL, CWC27, ZNF721, KIAA0513, NUP160, SEMA6C, ARPIN-AP3S2, TMEM116, ERAP1, PNMT, CIRSR, SCML4, TEX2, ZNF20, SOX2, GJB3, RYBP, AMOTL1, FNIP2, DERPC, EMP1, SV2A, HSF2, KCNH2,
GATA6, DMAP1, PTS, ADPRM, CHIC2, ABL1, TSR3, EIF2A, ATG16L1, RBM27, PCNX1, ETFB, PCLAF, FGGY, IGLV1-40, IGLV2-14, SCAP, ZNF704, BSG, ECT2, GARNL3, LRSAM1, ENOX1, CCR10, MAN1A1,
PPP2R5C, ALG3, MYO9B, INTS8, PCDHB14, MEGF8, DRC9, GSDMA, MTX1, KLF5, DSE, APLP2, RNF213, PRDX1, ASH2L, CCAR1, TRIM39, AKAP8L, SPDL1, ITK, SETX, TP53INP1, PRMT3, CENPBD1P, SYCE3,
CDKL2, CWC15, PLCH1, COL6A1, FMN1, ARB2A, MFSD12, WIZ, SLC2A4RG, VDAC2, FKRP, NARF, EHMT1, NDUFS5, ASB6, LIN28A, RPA2, MARK1, RSPO2, ACAP1, PHF11, LZTS3, CTTN, FRY, RASAL2,
RIPK1, HSD17B7, ULBP2, PDSS2, NDC1, ERF, NBEA, DNAJC11, IKBKG, PPP3CC, BDH1, ZNF829, VPS26B, PORCN, MCF2L2, NOLC1, GAS2L1, TMEM14B, CPNE2, HSH2D, METTL21A, OSTC, ILK, GRK6, EHMT2,
PHLDB2, NCOA5, SCAF8, ABHD17A, RAC1, RPTOR, MAMSTR, C6orf47, LGALS3BP, VPS16, HNRNPUL2, PPP1CB, TCEAL8, TCAIM, SLC36A1, C2orf66, TRIM14, PTDSS2, ANKUB1, TBPL1, UFM1, TFDP1, RETREG2, CPEB3, ERO1B,
SRBD1, ONECUT2, TMSB10, HPCAL1, PITRM1, AP2A1, PLEKHF2, AQP3, ZNF713, ADCY9, KIF14, ATP7B, ATP13A4, SLC38A5, ACAD11, NT5DC3, RTN4IP1, LSS, CD163, FCRL3, NECAB3, POLR3B, CBX4, DLGAP5, TAF11,
FAM194C, TRPM2, RNF38, CEP57L1, MYEOV, SPEF1, DUSP23, EMC1, C3orf49, NAA10, GGA1, KMO, BCAP29, TENT2, RMDN1, FAF2, VANGL1, POLR1B, HOXC4, ASL, MSS51, NME4, PLEKHF1, SLC27A4, ARRDC2,
CEP83, INSIG1, MAP1LC3B2, LEPROTL1, ZFR, CTPS2, DDB1, ARMH1, C21orf91, SYT10, THUMPD3, APOBEC3B, ABHD14A, CDK8, CCNA2, ZBTB42, POLL, POLK, CRYL1, BLNK, PTCD3, TDP2, SUMF1, ATF6, THAP4,
VPREB1, MAPK15, GBX2, LTA4H, UPK3BL1, MTNAP1, WASHC2C, CTH, SMPD1, TCF7L2, CCDC85B, TPRA1, DNLZ, MAML2, TYRO3, SEC22C, TNFRSF10D, ABHD10, TRIM28, ANKRD26, PDE8A, ZNF23, DROSHA, ZNF678, XBP1,
ZNF18, ABCC2, IRX2-DT, SLC34A1, ZNF182, ARF4, BCL6, MOGS, ZNF282, TRANK1, TG, PSMG4, CRAT, OSBPL8, ISOC2, PPP4R4, TNFRSF14, BICDL1, IGKJ2, DPF3, PPRC1, DAO, KAT6B, YJU2, DGKG,
H2AC4, H2AZ1, LLGL2, NOP58, ACOT12, TCF25, MTFP1, BMS1, RGL1, MAP9, GAREM2, PXMP4, ZBTB39, FBXL5, PGBD3, CFAP52, MYL9, DNAJB1, MKLN1, DOCK4, KIAA0232, KTI12, IL17RB, NAA50, DDAH1,
KLK1, NIP7, DCLRE1A, DBNDD1, PLD2, GSTZ1, CTCF, SNX22, SLC49A4, HPCAL4, FBH1, TYMS, ICOS, PPP1R2, ZNF316, SNX18, ZNF784, EPS15L1, GIPR, NAPSA, GABBR1, MPV17, CEP120, ZNF670-ZNF695, POLD1,
CCDC66, CCS, BTRC, CSRNP3, ZNF107, ABCG1, TGFA, DYNC2I2, EEF1E1-BLOC1S5, PCOLCE, SMIM36, STX8, UBQLN4, RRM2B, STING1, PIGZ, EXD1, TMEM245, FNIP1, EIF2S1, PLA2G2C, HOMER2, SAP30BP, SH3TC2, ATAD5,
PHKB, ZMYND12, CXCL16, CCNC, PPHLN1, FCRL2, NDUFC2, ALKBH8, NPM1, EPB41L3, SERBP1, TIPRL, COQ10A, GPA33, SELL, TMEM65, LACTB, PSMD7, PRKCE, EFCAB6, C5orf15, FUT7, SEC24C, C11orf71, THEM6,
WDR43, MTPAP, UNC45A, RTL5, PTPN1, CDC14B, SF3B3, FXYD7, ABCB9, CCDC6, GEMIN6, RASGEF1B, GNAZ, SFXN3, N4BP2L2, BCDIN3D, ELF3, IRAG2, GIT2, STXBP2, LARS1, ACSF2, AK4, LRG1, EXOSC4,
SRRD, CEP250, PTER, SHC3, MYO5C, DPY19L1, E4F1, NRP2, TNFRSF10A, KATNAL2, ANKRD6, CRIPAK, CELF4, MEAF6, MED31, SNW1, MED15, USP28, EHD2, FXN, CASP7, SYNJ2BP-COX16, AHSA2P, MYL6B, GCC2,
KCTD7, PUF60, PPP1R14C, RNF144B, IVNS1ABP, SIRT6, MAP7, SYPL2, RIBC2, MIEF2, TRIP6, PNPLA3, ZNF225, LEF1, HSPA13, SMC1A, USP37, FJX1, HENMT1, RBMXL1, PMEL, PCDH7, RPS27, ABCB7, RALBP1,
DACT3, GOLT1B, LDHD, PRKN, XXYLT1, RPL23A, ARHGAP11A, PIK3R1, MSR1, CDIPT, TMEM225B, TMEM52, ANK1, RSF1, WSB2, SH3D19, RNASEH2B, OARD1, ZNF414, RHOT1, OSBPL7, PPM1H, PTPRF, ZNF337, TNFRSF21,
SLC46A3, DCAF17, FAM111B, ZCCHC9, USP44, RDH10, DNA2, SRSF3, PPIL3, EVL, RBX1, SPECC1L, MEA1, PSD3, CAT, TLCD5, CYP4F3, MMP16, EXOSC9, POGK, ZFP36, ARV1, DENR, SLIRP-OT1, NECTIN1,
BEST3, CAMSAP1, CTSH, FOXO4, SHF, FBXO9, LYVE1, RAD51, NEURL4, INHBB, DCAF16, CCL25, XPNPEP1, C5orf24, HPX, MRPS7, RAB17, BBS2, SMIM15, NARS2, SENP5, EXD3, UBTD2, ANGPTL2, RAB26,
POLR2E, GAL3ST2, GDI1, MYO9A, KCTD17, RBM26, ZFAT, CD164L2, NAIF1, ICAM3, GIPC1, SMAD7, CLDN2, PYM1, DNAJC12, TMC6, VBP1, FBXO28, PDLIM4, RASA2, CACNB4, ASXL2, EPHA2, PGAP1, ERG28,
MAP3K7, ESCO1, TIGD5, TUBG1, LRAT, DOLPP1, KLHL11, SSBP3, DBNDD2, KIAA1958, MZB1, KCNAB2, SPATA4, CAMLG, EME2, LRIG2, CFAP43, SLC25A15, MACF1, STPG1, F11R, ELP4, SCGB2A1, PDLIM2, PPID,
CDC25C, PUM2, BBOF1, CTNND1, TMX1, SURF2, ELOA2, UBE2T, SLC4A5, CD82, FANCI, CENPL, KHK, IFT70B, MON1A, COQ7, GADL1, SGCG, IER2, MORN3, COQ4, CLPSL2, IGLV1-36, C15orf61, UAP1L1,
METTL2A, MLF2, RNASEL, ALDH3B1, RANGRF, RMND1, MSMP, SEC62, NDUFV3, UQCC6, IFNA21, RPS6KA4, CHIT1, RAB5A, NMD3, PIGN, GPRIN3, TTI2, EEPD1, CAMK1, PIGF, GLB1, SOWAHD, OSBPL11, APBB2,
POLR2K, PIK3C2A, ST3GAL5, ALKBH1, CA9, PLEKHA8, EHD3, MCRS1, FUBP1, ADAM21, TSNAX-DISC1, IFIT1, ESRRA, TWF2, EPHX2, PDCD10, TNIP1, CTU1, SNX24, PDE4B, FAM117B, CBLL1, ZNF536, WDR46, ERCC6,
ANKRD42, NAXE, VTI1B, PRIM2, ADRA1D, MLEC, BIRC5, MPLKIP, SLC35H1, MRPL9, TESK1, PAPSS1, PANK3, THAP3, POLDIP3, PPP2R1A, DYNLT1, GRK4, BRCC3, CCDC107, SNX10, ADAMTSL4, HIBADH, ARRDC1, NEDD4L,
KCNK6, HPS1, FIRRM, RHOT2, DENND4B, CFAP410, PPP1R17, FRAT2, PUS3, LIME1, CKAP2L, XRCC1, ETFDH, LYPD6, HAPSTR1, C1QL4, VNN2, NAV3, ADCY3, CYP1B1, NEMP2, LRRC32, FCRLA, PER3, LCN15,
FLRT3, MGST3, CHAMP1, FOSL2, NDUFB10, AQP11, IGLV3-32, ERCC2, FAS, TTLL4, MRPL33, KRT18, MAN1A2, FGR, BTK, TRIM25, INO80E, CHTOP, SKIC8, ZNF623, SPATC1L, PTAFR, PDE4A, BATF3, PJA1,
PIK3R3, EIF5, OR6K6, SLC31A1, ZNF830, ZPBP2, ZNF706, HTRA2, OGA, AKIRIN1, COL12A1, NUP133, ZSWIM4, KBTBD8, LYSMD4, EDC3, SETD1A, SNCB, JRK, FCSK, HSPA9, CCDC142, KTN1, PGBD2, ARSG,
DNAAF5, NEFH, BCL7A, APOE, ERCC6L2, NUP107, OR6J1, ZNF718, CARD6, HADH, NT5C2, FAM218A, TSPYL1, BCS1L, DNAH3, TBCA, GANAB, CPS1, KRTAP4-9, PPP1R3C, TOMM22, TNS3, DACT1, PCED1B, PYCR2,
GABPA, AP5S1, DHX33, ZSCAN30, DIS3, TBX21, TRAM1, TP53INP2, ELFN2, RUFY2, SUMO1, RELL1, PRPF31, MEIOB, PARP6, VHL, IRS2, BOP1, ATF3, ANKRD44, PPP1R1B, C4orf36, HNRNPL, ARL13B, PRKAB2,
ARAP1, HSD3B7, HOXB7, SYNGAP1, TAF9B, SAXO1, EPS8L2, SEC14L1, BSX, GNA11, UBQLN2, GPI, ZNF579, RPS10-NUDT3, ARMCX3, ADGRB2, CYB561D2, RAB18, SND1, SCAMP2, MRPL15, KLF6, AMIGO2, CXCL2, MRPS14,
IL23A, SCN4A, FAAP20, OR52N4, HOGA1, MFN1, ZHX2, SOX14, GFM1, ZNF441, NSDHL, TBC1D22A, SP100, DCUN1D2, ZNF865, MATR3, VCF2, VRK3, TUBG2, SERPINB1, RAB9A, BTBD8, TNFAIP3, PPP1R11, CRTAM,
APH1B, ZNF433, TMX2, CACHD1, ZNF254, SPTSSB, SENP7, ZNF438, CIMAP1B, ZNF596, CAPN8, PDE12, TREX1, KRABD5, ATP5F1E, RAB33B, PLEKHM2, OXSM, FILIP1L, IFT43, GPR137, VCF1, R3HDM2, CYP26B1, CYB5D1,
ESYT2, GALNT18, SOCS5, RPF2, TMEM132B, E2F3, FAM221B, PNPLA8, CFAP54, RLF, ELMOD1, DNAJC4, EVI2B, EXOC6, ZNF699, FXR2, OTUD3, INO80D, PPP5C, SH3BP2, CARS2, ATOSA, MTRES1, ASPHD1, HNRNPAB,
METAP2, ALAS1, NDST3, BAZ1B, RBM7, XYLT2, CYP39A1, LMO7, PCBD2, METTL8, SOCS7, ZNF224, SPATA2, ADGB, PNISR, IGSF3, RNF225, SLC9B1, TRAPPC2L, PIERCE2, SRSF10, ITLN2, ZNF35, COL27A1, GPBP1L1,
HACL2, KRT5, SRP19, SBDS, ST6GALNAC1, NRG1, RPL37, FIMP1, NUDT22, GABARAPL2, ORC2, CTNNAL1, PTPRC, SLC4A1AP, CCDC200, STIMATE-MUSTN1, ZNF345, STARD9, PITPNC1, MNT, NCLN, IL17D, MPI, BRME1, RPS8,
EEFSEC, TRMT10C, AGO1, GOSR2, SLC8B1, PPP2R2A, TRBV30, PLEK, SRSF1, HELZ2, CLDN16, ACTL8, SOX6, PHAX, SPTLC2, HEXA, RIC8B, DYNLT4, SGF29, SH3GL2, TMEM187, MRPL53, DNAH6, PCBP1, DCTPP1,
HSPA12A, H2BC11, PLSCR4, PAX6, GALNT3, ENTREP2, KCTD9, ZNF300, CMC2, TBP, EPHA7, MROH6, RFC3, IGFL2, CHAF1A, PON2, NFX1, CDKN2D, WDR7, RPLP1, AKAP8, AMOT, YOD1, INSM1, MRPS34,
UBIAD1, GARIN3, MICALL2, PDF, VPS26C, FERMT2, PEA15, CERS5, HLA-A, USP45, ADSL, ZNF260, ABHD14B, UBXN2A, RBMS1, CES2, ZC3H12D, SDK2, ADAM17, MRGBP, TNFAIP8, ACSL3, STRBP, CCSAP, CCNH,
AKIRIN2, ARHGEF12, CDH15, CRBN, GPR156, RBBP5, CDC34, BBC3, ANKRD61, XPC, ANKS3, OR4M1, KCTD16, STPG2, AADAT, LTBP1, TOM1L1, OR2AE1, MYPN, CCDC136, TAB2, PLAAT2, NUGGC, KIF20A, ELK3,
ATAT1, DNAI4, STAM2, RUNX2, GOLT1A, YAE1, ERGIC3, NT5M, MPRIP, UBA5, ESS2, C5AR1, VWA3A, ENY2, DAND5, DSCAML1, GCSH, CDC45, BOD1, SEPTIN6, PSMF1, RPS27L, COPS3, VKORC1L1, NBPF12,
IZUMO4, SCAMP4, CTSL, PRKCA, SLC16A13, BARHL1, TRAJ21, RERGL, VRK2, PSMD11, TGFBI, TBC1D8B, ARHGAP44, DCAF4, MBOAT1, CPSF2, TIMP4, ST3GAL6, ADCK2, SIX2, CHCHD4, STOM, CCDC146, GMFG, SOAT1,
KAT2B, BLZF1, NHLRC3, ROR2, TEPSIN, MPG, ZNF143, ANG, VWA1, RFC2, MARCKSL1, MRPL35, NIPSNAP3B, SCFD1, EXOC4, AAK1, RANBP3L, CAPN5, SON, NBPF26, NDUFAF7, VTN, IGSF8, PTBP1, ZNF740,
LARP1, RMND5A, THAP12, WDR5, BCLAF1, ZNF200, ARMCX5, SEC61A1, HMSD, HIPK1, KIF15, FARP2, BTG1, SFN, TMC8, PKMYT1, NFATC3, C6orf120, CMTM4, SERTAD1, MEIKIN, PIAS2, DAGLB, GADD45GIP1, S100A13,
CECR2, TM7SF2, CLK3, PNKD, EPHA1, CFAP61, ETFA, SUSD3, POLR3K, PABIR2, PISD, LCMT1, BLM, WDR83OS, CLDN7, KATNIP, ICAM5, NECAB2, CUL9, VEGFB, INPP4A, DCXR, FBXO43, PILRA, RPL10,
ALOXE3, ATP11A, PGBD5, TXNDC11, SAP30, SERINC4, ABHD17B, IQGAP3, L3MBTL1, ZDHHC6, SCRT2, PLEKHM1, ZNF473, SLCO2B1, ZBED6, SRFBP1, TET2, RGS22, XPO1, WFDC10A, DNAJC28, TJP3, IRF9, LRP2BP, WARS2,
SLC30A7, MORF4L1, CGRRF1, SPTLC1, TSPAN14, HERC3, GALE, DUSP5, REPS2, SYNGR2, SYT1, ACACA, RPL12, NAB1, NEUROG2, RAB35, COMMD6, TMEM115, PABIR1, DNM1, DNM1L, RNF186, CLDN1, DENND5A, ZC3H7B,
SRM, EVPL, GLRA2, PLK2, TBC1D32, GPC4, RALA, FBXW8, H2AC21, FRRS1, BAP18, NPPB, H2AX, MFSD6, ARL6IP4, SGPP1, SMARCD1, FIG4, EPOR, CCDC175, FDFT1, PAK6, UBXN2B, RCN1, USP10,
MRPL32, TRAK1, NDUFAF5, TEP1, AGFG2, LPCAT1, ALPI, ARF3, LONP2, DOT1L, SETD5, COPS6, NAP1L1, NSMF, BRCA1, CASTOR1, GOLGA2, PARD6B, TRAK2, SS18L2, TM4SF4, CYB5R3, YY1, RING1, ARID4A,
MAP3K6, P4HA3, IGKV1-8, GNL3L, BIK, GPR108, USP4, TTLL7, KMT5B, ZNF599, PLA2G2D, PPFIA1, TMEM232, CES3, GJC3, ZNF506, TOMM5, RAD21, UBP1, MAT2B, HDAC2, KSR2, CUEDC2, SYPL1, ZFX,
POU2F1, NDRG1, USP24, GTPBP4, ATP13A2, ZC3H12C, FCHO2, MEGF9, COBLL1, USF1, TAS2R14, OST4, SDSL, ATP5IF1, TMEM105, HCLS1, VILL, RBM6, DLST, GYPC, VWA5A, CACNA1G, ANKRD27, PGRMC2, DNPH1,
ZNF576, DNTTIP1, ATP5PF, ZFAND6, UBE2I, AMZ2, WIF1, RARS1, RBSN, CRPPA, POU2F3, CDK6, SGPP2, IL15, FBXO36, LOC645967, SLC44A2, CYP20A1, ATP5PD, ELL, TMEM131L, MARCHF2, RPS25, LTBR, H3C15,
CHID1, VPS54, PABPC1, VMA21, IGLV6-57, HRH3, RPL4, SETMAR, PKN1, NCOR1, C14orf132, HPS6, CD1C, CASKIN2, PIPOX, LPXN, UCHL3, GXYLT2, NUP35, AKAP19, MFN2, ARC, VPS39, ZBTB38, SCNN1G,
STRAP, ZNF48, ZMIZ2, OSBPL9, ZNF354B, RANBP3, PGAP4, ADAM22, GABRA6, FRAS1, MRPS26, FADS3, JCHAIN, MRPS24, KIF26A, TCF7, SMARCD2, GCLC, SGK1, IGKV2D-30, ZC3H11A, CTSS, ZC2HC1A, CRACR2A, FLYWCH2,
TIMMDC1, ARHGAP4, AP3M1, ARMH3, ZFAND4, RLIG1, ADAT2, SRRT, PHF3, RPS5, SLC25A19, ORC6, MRPS12, FNDC3A, CHCHD7, KIF5B, CREBBP, YBEY, CDH22, CUL4A, HEXB, KDM2A, MAFB, ZSCAN20, SMIM14,
CDHR3, LYPLA2, ZBTB17, RPL26, MLX, GPR137C, CSTB, FUBP3, FAM50A, PFDN2, VMA22, PLCD1, PUSL1, AP1M1, DEDD2, SNX13, DMRT2, SESN1, SHISA5, ANXA4, FZD7, PLXDC1, ELAVL1, PDSS1, LACC1,
TPX2, TPCN2, NEK3, MCCC2, KRTDAP, CFAP20, OR10H3, FOXRED1, VEPH1, PAN3, MAML3, TMEM234, CDK14, TMEM135, ACTR1B, IMPDH1, VIRMA, OPRM1, PDGFB, SELENOO, OGFRL1, ACADVL, CKLF, FGFBP3, TMF1,
CFAP47, LOC100505841, KLK6, ZNF3, MT-ND4L, ADPRHL1, H2BC26, INTS1, HLA-F, NCBP2, GEMIN4, LIG1, SETD7, ZNF697, FZD5, OSR2, AP3M2, TIMM23B, SDC4, VASH2, DCP2, NUCKS1, MC4R, GTF3C1, PPARG,
HYCC1, MRPS17, CCDC86, GRAMD1B, CHSY3, MYOF, HGSNAT, MARCHF8, SLC22A5, AEN, ORMDL3, ESPN, HYI, NSD1, PEF1, SLC25A39, BNIP1, MBOAT7, F2, RBMS2, APOBEC3C, ZDHHC20, ZNF738, C14orf119, KIF3B,
NSD2, LIMS1, CALU, CHD7, NUTF2, RB1, KCNC3, KCNH8, B4GALT4, OBI1, PXDNL, SEPTIN11, NNT, BLTP3A, TMEM68, LCE1C, TMED2, EMD, RNF34, FST, MANBAL, CDH17, ARL5A, NBPF19, GSKIP,
DBI, TMEM11, SMAD2, CEBPZ, ZNF121, SLC39A7, CCDC192, REM1, TIMM10, BHLHE40, NOTCH2, IFI27L1, OXSR1, HTR3E, NT5C, NAGA, TLL2, MYO1D, ADK, MYEF2, COG4, MACC1, DHX8, SMCR8, DCUN1D5,
PRKCZ, DPY19L4, ZNF587, FBXO3, IQGAP2, POMGNT2, NFIL3, EHBP1L1, CD53, FRMD8, TBX10, OSER1, STK17B, NPM3, GNL3, LPAR1, GLIPR1L2, CHST10, ENTR1, SGO2, SLC25A45, ELF1, MAP3K4, TMED9, GOLGA5,
PLPP6, TBXA2R, PIP5KL1, HSF1, TRIB3, H2BC12, PALM3, SAV1, CNTLN, ITGA2, CBLN2, R3HCC1L, LRRTM3, ZNF526, SCN5A, TMEM9B, TRIM27, CHCHD10, S1PR1, ACADSB, TMEM38B, SDR16C5, PUS7L, LIMK2, ZBTB14,
CACNA1D, DDX41, NGRN, INPP4B, IL1RAPL1, OAZ1, ZRSR2, FGF22, NKD1, NFE2L3, CCN3, MRPS10, PAM16, UPK2, HIVEP1, NINJ1, PRKACA, DNAH17, TMBIM6, ZNF205, MOB3B, LPCAT4, HMCES, SH2B1, IFT80,
H2AC11, GRB2, SHKBP1, OR4D10, PCTP, DZANK1, USP9X, RFTN1, TSPAN16, DLG4, GNG10, MSL3, ZNF592, PCLO, TSNAXIP1, ZCCHC17, ZNF672, CCDC14, ZSCAN32, ANXA7, EMC2, ANKLE1, TWF1, KDSR, RPS26,
FKBP5, DDX18, SUPV3L1, LRRC34, TLL1, STEAP1B, CTNNBL1, CCL4, ATXN7, HMOX2, SLC39A1, DAB2, TMEM120A, ITGA6, WRAP53, BCAS3, SATB1, AUNIP, ACSBG2, DYNLRB1, ZNF34, LSM8, RUFY1, UBXN6, ANKRD12,
ADGRV1, KLC2, COPS5, APOBR, NUP93, GDF9, CD163L1, KIF4A, INPP5B, GEMIN2, TRIM23, COPS7A, UHRF2, TENT4B, NUDT19, LMNB1, EXTL2, ARL6IP1, ACTR1A, ZNF430, CCDC82, OGDHL, CTHRC1, NUMA1, GADD45B,
HNMT, PSMA5, DYNC1LI1, ZSWIM8, MITD1, SLC18B1, NR2C1, ADPGK, ZNF140, FRS2, PHF12, SLC31A2, RGS3, SCAMP1, MUL1, MTERF3, MEST, RBM22, GOT2, SMAD4, SMCO4, MAP2K4, PITX3, KIF2A, DTNB,
SET, GNG3, DAD1, SHC4, IL7R, CTSA, CPT1A, SGCE, C6orf163, TBCC, SYT8, PSPH, PRDM11, ATP5MC1, REPS1, RPA1, NOL7, CDS1, DERL3, NEUROG3, ZFP91, GNA13, SLC71A1, HDAC8, ALOX5,
PCDHGC4, FAM133B, RCL1, SAMD4B, EXOSC10, PPIP5K2, SNTB1, PSMC4, IER3, STMN1, ANKRD22, KBTBD6, FOXO6, LARP6, PLP2, EIF1AX, FNBP1L, MICOS10-NBL1, TRIM13, CAPN3, DENND4C, RUNDC1, MORC4, BSDC1, FAM227B,
CCDC51, BCL6B, MME, NEIL1, RASGRF1, SH2D3C, PTPN23, DPYSL5, TPT1, RGMA, SCARA3, RALY, MYO1C, PC, FKBP2, CACNG8, MDM4, MRPL40, CAB39L, STK25, TRAV29DV5, REPIN1, S100A11, NUDT1, LAD1,
TMCO6, ZNF775, MAB21L3, WDR41, MBTPS1, PRPF40B, FMNL2, TTF1, GPATCH11, SLC9A8, PSAT1, DNAJC3, CIRBP, CCDC88B, THAP10, GLS2, TTC39C, TGFBR3L, ICA1, CCL3, RAB12, ABHD16A, TRAJ46, GPR88, SOX13,
EXT1, ZNF281, THOC6, ERMP1, SLC35G1, AP4E1, TMEM156, MIPEP, MAST3, PET100, DLX1, TLE6, B3GNT2, FBXL12, SARS1, IARS2, MARS1, GLIS3, NCOR2, SURF6, CEMIP2, BLMH, PTPRZ1, PCK1, PPP1R16A,
ANKRD23, TIPIN, OCEL1, TRAJ7, TRAPPC14, ZNF621, TMEM160, ZFYVE26, ABCA6, TAF13, CEP295, SEZ6L2, MAB21L4, PSMD8, FAR1, ECD, NLRP4, ZNF343, TMEM184A, FGF14, ARFGEF1, OLA1, DPYSL2, ZNF850, JTB,
HIGD1A, HMGB1, PWP2, TPGS2, CSTPP1, HCN3, NFKBID, ZBTB20, TAFAZZIN, CLIC5, IL32, LRGUK, ANAPC7, AP1B1, CCDC121, MTCH2, BRD2, TNNI2, BNIP3L, SRRM4, KLHDC1, ETS1, ATP5PB, PADI2, SEMA3E,
AVPI1, TMEM170A, KEAP1, FBXL18, MND1, COA5, RAP2C, SERINC5, COMMD1, SLC9C1, CLEC1B, SMIM8, OTULIN, KRT7, ZNF70, GAD2, RPL39L, RTL8A, WFS1, VWDE, MCEE, NKIRAS1, C6orf136, FHIP1B, CACUL1,
TRIM38, ADAM7, IGSF9, LHX2, ITM2C, KIAA1549L, HTR1A, NBPF14, PPP1R10, HNRNPUL2-BSCL2, C3orf80, UBE2S, FADD, PSPC1, MED18, DRAXIN, IFT54, TARDBP, FAM117A, GSS, HOXA4, TAF1C, SEC23B, TLDC2, DELE1,
APOOL, SLAMF1, USF3, PRDM1, PATJ, DAXX, POLRMT, SLC7A6OS, KIF3C, CSAD, TMPPE, ZFP3, RAD50, RRAGD, MRPS18A, TMBIM4, ABL2, LASP1NB, IL40, STK17A, UTS2R, SKP2, ZNF574, GOLPH3, ACOX3,
C2orf15, SHMT1, MASTL, ACP7, MKRN2, IMMP2L, SRGAP2, NAB2, FCF1, IFNAR1, BIRC2, WDR12, ANAPC2, ZNF436, TYW5, NLK, NFIC, LLGL1, CDT1, RUNX1, SELENOI, SP1, RASGRP2, LRRC70, SOS2,
LAMA4, SPN, FAM43A, SH3RF1, BLVRA, CELSR1, CORO1B, RAD23B, ACYP2, INAFM2, GLRX5, ADORA2A, USP39, RHOBTB2, AEBP2, SPPL3, SNX1, PGM2, GPR68, GTF3C4, MIR9-1HG, NLRP10, TSPAN9, NPAT, MKNK1,
LAT2, ZNF385B, ACTN3, IMP3, GPSM2, CCNB1, APAF1, RAB22A, PLRG1, BTBD3, RASA3, TNK1, LDAF1, TSPAN33, BAP1, RIOK2, SYNC, TUFT1, NEURL3, ZNF646, ROCK1, LGALS2, YES1, BCL11B, SELENOF,
OTUD5, KRTAP2-3, MIOS, HEMK2, AK6, TAF12, MOAP1, FZD8, C18orf21, PARD3B, KIF22, YIPF4, CDK5, PRKG1, TOMM70, ARFGAP3, CEP41, HIBCH, ZNF239, MX2, NUMBL, KLHL5, SAFB2, PDK4, SPTBN4,
CAPG, GTF2H2C, CD59, APBA2, SAMD5, ITGB1, OCIAD2, UTP4, RFWD3, SPG21, SCFD2, USHBP1, SLCO3A1, CFAP68, POLR2D, FAM174C, TM9SF1, JMJD4, C20orf203, FBXO15, MGME1, TRAPPC1, ZNF547, SFTPA2, LBX2,
TRIM33, ZNF778, TMEM123, HPSE, RNF10, GPC2, NUDT4, CENPW, PEX2, IGKV1D-8, ZNF691, DLL3, C2orf78, HYAL3, ZNF232, SAR1B, LLPH
